THROMBOPHILIA DUE TO THROMBIN DEFECT
Homo sapiens, DisGeNET, curated associations

UMLS: C3160733
Class: Finding

Associated genes (4):
- F2 (coagulation factor II, thrombin): score 0.40; GENOMICS_ENGLAND; 0 papers
- F13A1 (coagulation factor XIII A chain): score 0.30; GENOMICS_ENGLAND; 0 papers
- HABP2 (hyaluronan binding protein 2): score 0.30; GENOMICS_ENGLAND; 0 papers
- MTHFR (methylenetetrahydrofolate reductase): score 0.30; GENOMICS_ENGLAND; 0 papers
